Organism: Sus scrofa
Source: Gene Ontology annotations
Aspect: molecular function
Evidence codes: IEA electronic annotation; ISS sequence or structural similarity

Genes annotated directly (1):
- GLUD1 (glutamate dehydrogenase 1): enables, ISS; IEA

GO term: L-glutamate dehydrogenase (NADP+) activity
Catalysis of the reaction: L-glutamate + NADP+ + H2O = 2-oxoglutarate + NH4+ + NADPH + H+.
Identifier: GO:0004354
Parent terms: is a L-glutamate dehydrogenase [NAD(P)+] activity
